Gene list: Abnormality Of Pelvic Girdle Bone Morphology
Species: Homo sapiens
Database: Harmonizome dataset DisGeNET Gene-Disease Associations
Description: An abnormality of the bony pelvic girdle, which is a ring of bones connecting the vertebral column to the femurs. (Human Phenotype Ontology, HP_0002644)
Link: https://www.disgenet.org/browser/0/1/0/C4020847
Set type: disease
Association: gene-disease associations curated from genetic association studies
Measurement: genetic association by data aggregation from genome-wide association and other genetic association studies

Genes (54):
- DYNC2H1 (dynein cytoplasmic 2 heavy chain 1)
- SOST (sclerostin)
- IFITM5 (interferon induced transmembrane protein 5)
- HSPG2 (heparan sulfate proteoglycan 2)
- DYNC2I2 (dynein 2 intermediate chain 2)
- COL2A1 (collagen type II alpha 1 chain)
- LIMK1 (LIM domain kinase 1)
- IFT172 (intraflagellar transport 172)
- CEP120 (centrosomal protein 120)
- RFC2 (replication factor C subunit 2)
- TNFRSF11A (TNF receptor superfamily member 11a)
- MUSK (muscle associated receptor tyrosine kinase)
- ANTXR1 (ANTXR cell adhesion molecule 1)
- ELN (elastin)
- TRIP11 (thyroid hormone receptor interactor 11)
- FGFR2 (fibroblast growth factor receptor 2)
- ANKH (ANKH inorganic pyrophosphate transport regulator)
- TBXAS1 (thromboxane A synthase 1)
- BAZ1B (bromodomain adjacent to zinc finger domain 1B)
- DYNC2LI1 (dynein cytoplasmic 2 light intermediate chain 1)
- ROGDI (rogdi atypical leucine zipper)
- GLI1 (GLI family zinc finger 1)
- GNPAT (glyceronephosphate O-acyltransferase)
- LZTR1 (leucine zipper like post translational regulator 1)
- COL1A2 (collagen type I alpha 2 chain)
- IFT140 (intraflagellar transport 140)
- B3GLCT (beta 3-glucosyltransferase)
- FGFR3 (fibroblast growth factor receptor 3)
- VCP (valosin containing protein)
- PHEX (phosphate regulating endopeptidase X-linked)
- SF3B4 (splicing factor 3b subunit 4)
- ADA (adenosine deaminase)
- EBP (EBP cholestenol delta-isomerase)
- ORC1 (origin recognition complex subunit 1)
- EVC (EvC ciliary complex subunit 1)
- EVC2 (EvC ciliary complex subunit 2)
- WDR19 (WD repeat domain 19)
- CLIP2 (CAP-Gly domain containing linker protein 2)
- DYNC2I1 (dynein 2 intermediate chain 1)
- FLNB (filamin B)
- LRP5 (LDL receptor related protein 5)
- CLCN7 (Cl-/H+ antiporter 7)
- CTSK (cathepsin K)
- GTF2I (general transcription factor IIi)
- TTC21B (tetratricopeptide repeat domain 21B)
- COL1A1 (collagen type I alpha 1 chain)
- TGFB1 (transforming growth factor beta 1)
- HHAT (hedgehog acyltransferase)
- TBL2 (transducin beta like 2)
- TWIST1 (twist family bHLH transcription factor 1)
- ALDH18A1 (aldehyde dehydrogenase 18 family member A1)
- GTF2IRD1 (GTF2I repeat domain containing 1)
- FRZB (frizzled related protein)
- IFT80 (intraflagellar transport 80)
